# Arxes2

Organism: Mus musculus
Source: miEAA, miRTarBase mature

microRNAs (3):
mmu-miR-301b-3p mmu-miR-377-3p mmu-miR-24-3p
